# Open-angle glaucoma

Organism: Homo sapiens
Source: Enrichr library PheWeb 2019
Set type: genes mapped to variants associated with a trait
Resource: http://pheweb.sph.umich.edu/

Genes (13):
CD82, COG6, EIF2S3, HMGB1, JAML, KCNU1, KRT23, LINC02864, MPZL3, PDE3A, RNF175, TENM4, TLR2
